Organism: Homo sapiens
Source: Enrichr library PFOCR Pathways 2023
Set type: genes read from a pathway figure of a published paper
Resource: https://pfocr.wikipathways.org/

Genes (15):
TGFBR1, BMPR2, SMAD2, RBX1-PS, NODAL, THBS1, SMAD3, SMAD6, RBX1, LTBP1, SMAD7, PITX2, FST, SMAD4, IFNG

Set: PMC3732412 F3
Study: PMC3732412
